stomach cancer
Mus musculus, miEAA, MNDR mature

microRNAs (9):
mmu-miR-7a-5p, mmu-miR-504-5p, mmu-miR-107-3p, mmu-miR-23b-3p, mmu-miR-223-3p, mmu-miR-133a-3p, mmu-miR-141-3p, mmu-miR-133b-3p, mmu-miR-181a-5p
